p38MAPK cascade
Canis lupus familiaris, Gene Ontology annotations

A MAPK cascade containing at least the p38MAPK (MAPK14) MAP kinase, or Hog1 in yeast. It starts with the activation of a MAP3K, and the consecutive activation of a MPK2K and of p38MAPK. The cascade can also contain an additional tier: the upstream MAP4K. The kinases in each tier phosphorylate and activate the kinases in the downstream tier. The p38MAPK cascade is activated by stress signals, including hyperosmolarity, as well as by G protein-coupled receptors, growth factors, and cytokines, and results in cellular responses such as cell proliferation, cell differentiation, apoptosis and inflammation.

Identifier: GO:0038066
Synonyms: p38 cascade; p38 MAPK cascade
Parent terms: is a MAPK cascade
Aspect: biological process
Evidence codes: IBA biological aspect of ancestor; IEA electronic annotation; ISS sequence or structural similarity

Genes annotated directly (5):
- MAP3K15 (mitogen-activated protein kinase kinase kinase 15): involved in, IBA
- MAP3K4 (mitogen-activated protein kinase kinase kinase 4): involved in, IBA
- MAP3K5 (mitogen-activated protein kinase kinase kinase 5): involved in, IBA; IEA
- MAP3K6 (mitogen-activated protein kinase kinase kinase 6): involved in, IBA
- MAPK14 (mitogen-activated protein kinase 14): involved in, IEA; ISS

Genes annotated directly: involved in, IEA (5):
ATF2, MAP2K6, MAP3K20, ZFP36, ZFP36L1
